# SB-326892

Organism: Homo sapiens
Source: Probes & Drugs

Targets (14):
- AAK1 (AP2 associated kinase 1): inhibitor; biochemical pActivity 5.73
- GAK (cyclin G associated kinase): inhibitor; biochemical pActivity 6.01
- EPHB2 (EPH receptor B2): inhibitor; biochemical pActivity 6.1
- EPHA5 (EPH receptor A5): inhibitor; biochemical pActivity 5.82
- FER (FER tyrosine kinase): inhibitor; biochemical pActivity 6.2
- TNK1 (tyrosine kinase non receptor 1): inhibitor; biochemical pActivity 6.19
- CDK7 (cyclin dependent kinase 7): inhibitor; biochemical pActivity 6.25
- CLK1 (CDC like kinase 1): inhibitor; biochemical pActivity 5.91
- EPHB4 (EPH receptor B4): inhibitor; biochemical pActivity 6.1
- GSK3B (glycogen synthase kinase 3 beta): inhibitor; biochemical pActivity 5.89
- ERCC2 (ERCC excision repair 2, TFIIH core complex helicase subunit): inhibitor; biochemical pActivity 6.43
- GSK3A (glycogen synthase kinase 3 alpha): inhibitor; biochemical pActivity 5.96
- TNK2 (tyrosine kinase non receptor 2): inhibitor; biochemical pActivity 6.14
- PTK2B (protein tyrosine kinase 2 beta): inhibitor; biochemical pActivity 6.05
